Organism: Bos taurus
Source: Gene Ontology annotations
Aspect: cellular component
Evidence codes: IEA electronic annotation

Genes annotated directly (1):
- ASB17 (ankyrin repeat and SOCS box containing 17): is active in, IEA

GO term: apical ectoplasmic specialization
Testis-specific junction between mature spermatids and Sertoli cells at the luminal end of the Sertoli cell.
Identifier: GO:0061831
Synonyms: apical ES
Parent terms: is a cell-cell junction
